# motoneuron

Organism: Homo sapiens
Source: Harmonizome dataset GeneRIF Biological Term Annotations
Set type: biological term
Association: gene-biological term associations from literature-supported statements describing functions of genes
Measurement: association by literature curation

A neuron with a motor function; an efferent neuron conveying motor impulses. (BRENDA Tissue and Enzyme Source Ontology, BTO_0000312)

Genes (13):
OLIG2 TBCE SPAST DRD2 SOD1 APP GLE1 NDN SMN1 SH3PXD2A TARDBP VEGFA SIRT1
